Organism: Homo sapiens
Source: Enrichr library CellMarker Augmented 2021
Set type: marker genes of a cell type
Resource: http://biocc.hrbmu.edu.cn/CellMarker/

Genes (101):
- CYTH4 (cytohesin 4)
- CLEC4D (C-type lectin domain family 4 member D)
- FCGR3A (Fc gamma receptor IIIa)
- PILRA (paired immunoglobin like type 2 receptor alpha)
- FGR (FGR proto-oncogene, Src family tyrosine kinase)
- CD300C (CD300c molecule)
- MS4A14 (membrane spanning 4-domains A14)
- SIGLEC5 (sialic acid binding Ig like lectin 5)
- MS4A4A (membrane spanning 4-domains A4A)
- GAPT (GRB2 binding adaptor protein, transmembrane)
- MCEMP1 (mast cell expressed membrane protein 1)
- MPEG1 (macrophage expressed 1)
- CD300LB (CD300 molecule like family member b)
- TFEC (transcription factor EC)
- LILRA6 (leukocyte immunoglobulin like receptor A6)
- NCF1B (neutrophil cytosolic factor 1B (pseudogene))
- CFP (complement factor properdin)
- SIGLEC9 (sialic acid binding Ig like lectin 9)
- BIN2 (bridging integrator 2)
- FPR1 (formyl peptide receptor 1)
- TYROBP (transmembrane immune signaling adaptor TYROBP)
- LAIR1 (leukocyte associated immunoglobulin like receptor 1)
- LILRA2 (leukocyte immunoglobulin like receptor A2)
- SIRPB2 (signal regulatory protein beta 2)
- CSF1R (colony stimulating factor 1 receptor)
- AIF1 (allograft inflammatory factor 1)
- NLRP3 (NLR family pyrin domain containing 3)
- SPI1 (Spi-1 proto-oncogene)
- IGSF6 (immunoglobulin superfamily member 6)
- MS4A7 (membrane spanning 4-domains A7)
- PLEK (pleckstrin)
- SIGLEC14 (sialic acid binding Ig like lectin 14)
- FGL2 (fibrinogen like 2)
- SIGLEC7 (sialic acid binding Ig like lectin 7)
- AQP9 (aquaporin 9)
- NCF2 (neutrophil cytosolic factor 2)
- CLEC10A (C-type lectin domain containing 10A)
- SIRPD (signal regulatory protein delta)
- TREM1 (triggering receptor expressed on myeloid cells 1)
- CEACAM4 (CEA cell adhesion molecule 4)
- FUT4 (fucosyltransferase 4)
- NCF1 (neutrophil cytosolic factor 1)
- CCR2 (C-C motif chemokine receptor 2)
- C5AR1 (complement C5a receptor 1)
- LILRB3 (leukocyte immunoglobulin like receptor B3)
- CLEC5A (C-type lectin domain containing 5A)
- NCF1C (neutrophil cytosolic factor 1C (pseudogene))
- TIFAB (TIFA inhibitor)
- SLC11A1 (solute carrier family 11 member 1)
- C1orf162 (chromosome 1 open reading frame 162)
- RNASE2 (ribonuclease A family member 2)
- FCN1 (ficolin 1)
- HCK (HCK proto-oncogene, Src family tyrosine kinase)
- APOBR (apolipoprotein B receptor)
- P2RX1 (purinergic receptor P2X 1)
- MYO1F (myosin IF)
- MNDA (myeloid cell nuclear differentiation antigen)
- RNASE6 (ribonuclease A family member 6)
- FCGR1CP (Fc gamma receptor Ic, pseudogene)
- LYZ (lysozyme)
- SIGLEC22P (sialic acid binding Ig like lectin 22, pseudogene)
- CSF3R (colony stimulating factor 3 receptor)
- PRAM1 (PML-RARA regulated adaptor molecule 1)
- TNFRSF1B (TNF receptor superfamily member 1B)
- LILRB2 (leukocyte immunoglobulin like receptor B2)
- DOK2 (docking protein 2)
- LRRC25 (leucine rich repeat containing 25)
- CD300A (CD300a molecule)
- CSF2RB (colony stimulating factor 2 receptor subunit beta)
- OSCAR (osteoclast associated Ig-like receptor)
- CD14 (CD14 molecule)
- LILRA5 (leukocyte immunoglobulin like receptor A5)
- LST1 (leukocyte specific transcript 1)
- NFAM1 (NFAT activating protein with ITAM motif 1)
- PARVG (parvin gamma)
- LY86 (lymphocyte antigen 86)
- AOAH (acyloxyacyl hydrolase)
- NCF4 (neutrophil cytosolic factor 4)
- C3AR1 (complement C3a receptor 1)
- CTSS (cathepsin S)
- RGS18 (regulator of G protein signaling 18)
- RASGRP4 (RAS guanyl releasing protein 4)
- MS4A6A (membrane spanning 4-domains A6A)
- LILRA3 (leukocyte immunoglobulin like receptor A3)
- FPR2 (formyl peptide receptor 2)
- ITGB2 (integrin subunit beta 2)
- TBXAS1 (thromboxane A synthase 1)
- TMEM150B (transmembrane protein 150B)
- CD33 (CD33 molecule)
- CCR1 (C-C motif chemokine receptor 1)
- FCER1G (Fc epsilon receptor Ig)
- TLR2 (toll like receptor 2)
- CYBB (cytochrome b-245 beta chain)
- ITGAX (integrin subunit alpha X)
- FCGR2A (Fc gamma receptor IIa)
- TLR8 (toll like receptor 8)
- LILRA1 (leukocyte immunoglobulin like receptor A1)
- CLEC12A (C-type lectin domain family 12 member A)
- ITGAM (integrin subunit alpha M)
- HK3 (hexokinase 3)
- CD300LF (CD300 molecule like family member f)

Gene set: Megakaryocyte:Blood
